hypoxia inducible factor pathway
Homo sapiens, Rat Genome Database Pathway Ontology annotations

The hypoxia inducible transcription factor is activated in response to hypoxic conditions to promote the expression of many genes that play important roles in glucose and energy metabolism, angiogenesis and erythropoiesis.

Identifier: PW:0000360
Parent terms: is a transcription factor mediated signaling pathway; is a transcription pathway via transcription factor mediated signaling; part of oxygen homeostasis pathway
Child terms with annotated genes: altered hypoxia inducible factor pathway (1)
Evidence codes: EXP inferred from experiment; ISO sequence orthology; TAS traceable author statement

Genes annotated directly (20):
- ARNT (aryl hydrocarbon receptor nuclear translocator): EXP from PID; TAS PMID:22169972
- ARNT2 (aryl hydrocarbon receptor nuclear translocator 2): TAS PMID:22169972
- CREBBP (CREB binding lysine acetyltransferase): EXP from PID; TAS PMID:19364912; TAS PMID:20396958
- CUL2 (cullin 2): TAS PMID:19364912
- EGLN1 (egl-9 family hypoxia inducible factor 1): EXP from PID; TAS PMID:19364912; TAS PMID:20396958
- EGLN2 (egl-9 family hypoxia inducible factor 2): EXP from PID; TAS PMID:14597660; TAS PMID:20396958
- EGLN3 (egl-9 family hypoxia inducible factor 3): EXP from PID; TAS PMID:14597660; TAS PMID:20396958
- ELOB (elongin B): EXP from PID; TAS PMID:19364912
- ELOC (elongin C): EXP from PID; TAS PMID:19364912
- EP300 (EP300 lysine acetyltransferase): EXP from PID; TAS PMID:19364912; TAS PMID:20396958
- EPAS1 (endothelial PAS domain protein 1): EXP from PID; TAS PMID:20396958; TAS PMID:22169972
- HIF1A (hypoxia inducible factor 1 subunit alpha): EXP from PID; TAS PMID:14597660; TAS PMID:20396958; 3 more
- HIF1AN (hypoxia inducible factor 1 subunit alpha inhibitor): EXP from PID; TAS PMID:14597660; TAS PMID:19364912; 1 more
- HIF3A (hypoxia inducible factor 3 subunit alpha): TAS PMID:22169972
- OS9 (OS9 endoplasmic reticulum lectin): TAS PMID:19364912
- RACK1 (receptor for activated C kinase 1): TAS PMID:19364912
- RBX1 (ring-box 1): TAS PMID:19364912
- SAT1 (spermidine/spermine N1-acetyltransferase 1): TAS PMID:19364912
- SAT2 (spermidine/spermine N1-acetyltransferase family member 2): TAS PMID:19364912
- VHL (von Hippel-Lindau tumor suppressor): EXP from PID; TAS PMID:15611513; TAS PMID:19364912; 1 more

Genes annotated directly: EXP from PID (72):
ABCB1, ABCG2, ADM, ADORA2A, AKT1, ALDOA, APEX1, BHLHE40, BHLHE41, BNIP3, CA9, CITED2, COPS5, CP, CREB1, CXCL12, CXCR4, EDN1, EFNA1, EIF3E, ELK1, ENG, ENO1, EPO, ETS1,
FECH, FLT1, FOS, FURIN, FXN, GATA2, GCK, HDAC7, HK1, HK2, HMOX1, HNF4A, ID2, IGFBP1, ITGB2, JUN, KDR, LDHA, LEP, MCL1, MMP14, NCOA1, NCOA2, NDRG1, NOS2,
NPM1, NT5E, PFKFB3, PFKL, PGK1, PGM1, PKM, PLIN2, POU5F1, SERPINE1, SIRT1, SLC11A2, SLC2A1, SMAD3, SMAD4, SP1, TERT, TF, TFF3, TFRC, TWIST1, VEGFA
